Organism: Homo sapiens
Source: miEAA, miRTarBase mature

microRNAs (11):
- hsa-miR-146b-3p
- hsa-miR-6752-3p
- hsa-miR-3173-5p
- hsa-miR-7976
- hsa-miR-210-5p
- hsa-miR-324-3p
- hsa-miR-874-3p
- hsa-miR-4749-3p
- hsa-miR-1913
- hsa-miR-6807-5p
- hsa-miR-6799-3p

microRNA set: MAP3K20
